# excitatory postsynaptic potential (GO:0060079)

Organism: Rattus norvegicus
Source: miEAA, GO Annotations indirect mature

microRNAs (16):
rno-miR-376b-5p, rno-miR-132-3p, rno-miR-206-3p, rno-miR-139-5p, rno-miR-124-3p, rno-miR-150-5p, rno-miR-10b-5p, rno-miR-134-5p, rno-miR-499-5p, rno-miR-290, rno-miR-7a-5p, rno-miR-34a-5p, rno-miR-342-3p, rno-miR-327, rno-miR-30e-5p, rno-let-7d-5p
